galactokinase activity (GO:0004335)
Homo sapiens, miEAA, GO Annotations indirect mature

microRNAs (12):
hsa-miR-1225-5p hsa-miR-148a-5p hsa-miR-26b-5p hsa-miR-34c-3p hsa-miR-3613-3p hsa-miR-421 hsa-miR-4474-5p hsa-miR-4668-3p hsa-miR-4709-5p hsa-miR-500a-5p hsa-miR-548c-3p hsa-miR-615-3p
